# prostaglandin metabolic process

Organism: Drosophila melanogaster
Source: Gene Ontology annotations
Aspect: biological process
Evidence codes: IEA electronic annotation; ISS sequence or structural similarity

The chemical reactions and pathways involving prostaglandins, any of a group of biologically active metabolites which contain a cyclopentane ring due to the formation of a bond between two carbons of a fatty acid. They have a wide range of biological activities.

Genes annotated directly (2):
- ACOX1 (acyl-CoA oxidase 1): involved in, ISS
- Akr1B (Aldo-keto reductase 1B): involved in, IEA

Further genes annotated to more specific terms (2):
Pxt, Su(P)

Identifier: GO:0006693
Synonyms: prostaglandin metabolism
Parent terms: is a prostanoid metabolic process
Child terms with annotated genes: prostaglandin biosynthetic process (2)
